Organism: Escherichia coli K-12
Source: Gene Ontology annotations
Aspect: molecular function
Evidence codes: EXP inferred from experiment; IBA biological aspect of ancestor; IDA direct assay; IEA electronic annotation; IMP mutant phenotype

Genes annotated directly (1):
- nadB: enables, EXP PMID:11294641; EXP PMID:12200425; EXP PMID:20149100; EXP PMID:2187483; 6 more

GO term: L-aspartate oxidase activity
Catalysis of the reaction: L-aspartate + O2 = iminosuccinate + H2O2. Can also use fumatate as electron acceptor under anaerobic conditions, yielding succinate.
Identifier: GO:0008734
Parent terms: is a L-amino-acid oxidase activity
